Organism: Homo sapiens
Source: Human Phenotype Ontology gene annotations

Genes with this phenotype in their diseases (35):
- ALDH18A1 (aldehyde dehydrogenase 18 family member A1): Autosomal dominant cutis laxa (ORPHA:90348, very rare)
- ANO5 (anoctamin 5): Anoctamin-5-related limb-girdle muscular dystrophy R12 (ORPHA:206549, frequent)
- AP4B1 (adaptor related protein complex 4 subunit beta 1): Severe intellectual disability and progressive spastic paraplegia (ORPHA:280763, very rare); hereditary spastic paraplegia 47 (OMIM:614066, occasional)
- AP4E1 (adaptor related protein complex 4 subunit epsilon 1): Severe intellectual disability and progressive spastic paraplegia (ORPHA:280763, very rare)
- AP4M1 (adaptor related protein complex 4 subunit mu 1): Severe intellectual disability and progressive spastic paraplegia (ORPHA:280763, very rare)
- AP4S1 (adaptor related protein complex 4 subunit sigma 1): Severe intellectual disability and progressive spastic paraplegia (ORPHA:280763, very rare)
- ASCC3 (activating signal cointegrator 1 complex subunit 3): intellectual developmental disorder, autosomal recessive 81 (OMIM:620700, 1/11)
- B4GALT7 (beta-1,4-galactosyltransferase 7): Ehlers-Danlos syndrome, spondylodysplastic type, 1 (OMIM:130070, occasional)
- CANT1 (calcium activated nucleotidase 1): Desbuquois syndrome (ORPHA:1425, frequent)
- CDT1 (chromatin licensing and DNA replication factor 1): Meier-Gorlin syndrome 4 (OMIM:613804, 2/4)
- CFL2 (cofilin 2): nemaline myopathy 7 (OMIM:610687, 1/2)
- CHST3 (carbohydrate sulfotransferase 3): spondyloepiphyseal dysplasia with congenital joint dislocations (OMIM:143095, 3/6)
- COL1A2 (collagen type I alpha 2 chain): Ehlers-Danlos syndrome, cardiac valvular type (OMIM:225320); Cardiac-valvular Ehlers-Danlos syndrome (ORPHA:230851, frequent)
- COMP (cartilage oligomeric matrix protein): pseudoachondroplasia (OMIM:177170)
- CSGALNACT1 (chondroitin sulfate N-acetylgalactosaminyltransferase 1): Desbuquois syndrome (ORPHA:1425, frequent)
- CTDP1 (CTD phosphatase 1): congenital cataracts-facial dysmorphism-neuropathy syndrome (OMIM:604168)
- ELN (elastin): Autosomal dominant cutis laxa (ORPHA:90348, very rare)
- FBLN5 (fibulin 5): Autosomal dominant cutis laxa (ORPHA:90348, very rare)
- FBN1 (fibrillin 1): Marfan syndrome (OMIM:154700)
- FGD1 (FYVE, RhoGEF and PH domain containing 1): Aarskog-Scott syndrome (ORPHA:915, occasional)
- GRIA3 (glutamate ionotropic receptor AMPA type subunit 3): X-linked intellectual disability due to GRIA3 mutations (ORPHA:364028, occasional)
- HRAS (HRas proto-oncogene, GTPase): Linear nevus sebaceus syndrome (ORPHA:2612, very frequent)
- KRAS (KRas proto-oncogene, GTPase): Linear nevus sebaceus syndrome (ORPHA:2612, very frequent)
- MAN2C1 (mannosidase alpha class 2C member 1): congenital disorder of deglycosylation 2 (OMIM:619775, 1/5)
- MCOLN1 (mucolipin TRP cation channel 1): Mucolipidosis type IV (ORPHA:578, occasional)
- NRAS (NRAS proto-oncogene, GTPase): Linear nevus sebaceus syndrome (ORPHA:2612, very frequent)
- ORC1 (origin recognition complex subunit 1): Meier-Gorlin syndrome 1 (OMIM:224690, 3/4)
- PRR12 (proline rich 12): neuroocular syndrome 1 (OMIM:619539, 1/3)
- PTEN (phosphatase and tensin homolog): Proteus-like syndrome (ORPHA:2969, very frequent)
- SH3PXD2B (SH3 and PX domains 2B): Frank-Ter Haar syndrome (ORPHA:137834, frequent)
- SKI (SKI proto-oncogene): Shprintzen-Goldberg syndrome (OMIM:182212)
- SLC6A9 (solute carrier family 6 member 9): atypical glycine encephalopathy (OMIM:617301)
- TRIP11 (thyroid hormone receptor interactor 11): Odontochondrodysplasia 1 (OMIM:184260)
- WASF1 (WASP family member 1): neurodevelopmental disorder with absent language and variable seizures (OMIM:618707, 1/5)
- XYLT1 (xylosyltransferase 1): Desbuquois syndrome (ORPHA:1425, frequent)

Phenotype: Genu recurvatum
An abnormally increased extension of the knee joint, so that the knee can bend backwards.
Identifier: HP:0002816
Synonyms: Back knee; Genu recurvata; Knee hyperextension
Parent terms: is a Hyperextensibility of the knee
